Organism: Danio rerio
Source: Alliance of Genome Resources disease annotations
Evidence codes: IEA electronic annotation

Associated genes (2):
- arxb (aristaless related homeobox b): implicated via orthology, IEA based on ARX (Hsa)
- arxa (aristaless related homeobox a): implicated via orthology, IEA based on ARX (Hsa)

Disease: X-linked lissencephaly 2
A lissencephaly characterized by structural brain anomalies, early-onset intractable seizures, severe psychomotor retardation, and ambiguous genitalia that has material basis in mutation in ARX on chromosome Xp21.3.
Identifier: DOID:0112238
Synonyms: hydranencephaly and abnormal genitalia; hydranencephaly with abnormal genitalia; LISX2; XLAG; XLAG (X-linked lissencephaly with abnormal genitalia) syndrome; X-linked lissencephaly-corpus callosum agenesis-genital anomalies syndrome
Parent terms: is a lissencephaly; is a X-linked monogenic disease; is a Urogenital Abnormalities
